# primitive erythrocyte differentiation (GO:0060319)

Organism: Danio rerio
Source: FishEnrichr library GO Biological Process GeneRIF
Set type: genes linked to the term through PubMed papers that mention both

Genes (14):
blvra, gfi1b, elavl1a, mpx, ptpn9a, rpl5a, lef1, stat3, hoxb4a, fli1, hmox1a, etsrp, blvrb, gata1a
